Organism: Drosophila melanogaster
Source: FlyBase phenotype annotations (phenotypic class, or the anatomical structure affected)

Genes whose perturbation gives this phenotype (97):
- chic (chickadee): chic<35A> PMID:9450933
- Cog7 (Component of oligomeric golgi complex 7): Cog7<unspecified> PMID:22946051
- ms(1)413 (male sterile (1) 413): ms(1)413<3> PMID:407115; ms(1)413<1> PMID:407115; ms(1)413<2> PMID:407115
- ord (orientation disruptor): ord<1> PMID:6821250
- Grip91 (Gamma-tubulin ring protein 91): Grip91<3> PMID:12571290; Grip91<S> PMID:12571290
- CG1690 (uncharacterized protein): lut<1> PMID:37882771
- SAK (Sak kinase): SAK<c06612> PMID:19293139
- Myt1 (Myt1): Myt1<1> PMID:27170181
- pelo (pelota): pelo<2> PMID:7588080; pelo<1> PMID:7588080; pelo<3> PMID:7588080
- dia (diaphanous): dia<1> PMID:7821209
- Fam92 (Fam92): Fam92<1> PMID:31821146
- ssep: ssep<Z2-4635> PMID:41100682
- sa: sa<1> PMID:8620860; sa<2> PMID:8620860
- fbl (fumble): fbl<1> PMID:11238410
- ms(1)RD33 (male sterile (1) RD33): ms(1)RD33<1> PMID:407115
- Hsp83 (Heat shock protein 83): Hsp83<e1D> PMID:10049923; Hsp83<e6D> PMID:10049923; Hsp83<9J1> PMID:10049923; 7 more
- ms(1)RA20 (ms(1)RA20): ms(1)RA20<1> PMID:407115
- aub (aubergine): aub<sting-1> PMID:9927466; aub<sting-1> PMID:12723704; aub<sting-1> (spermatogenesis) PMID:25908854
- cmet (CENP-meta): cmet<Δ> PMID:19417004
- spd-2 (spindle defective 2): spd-2<Ubi.cWa> PMID:38233576; spd-2<Cdk20A.Ubi> PMID:38233576; spd-2<z3-5711> PMID:18291647; 2 more
- betaTub85D (beta-Tubulin at 85D): βTub85D<n> PMID:11452012
- spno (supernova): spno<A42> PMID:28306120; spno<rev6> PMID:28306120
- larp (La related protein): larp<S003108> PMID:19631203; larp<mtr-null> PMID:19631203
- twe (twine): twe<1> PMID:8620860; twe<Z0758> PMID:10559904; twe<unspecified> PMID:9882490
- dila (dilatory): dila<1> PMID:38442096
- lup-4 (loop unfolding protein 4): lup-4<HA10> PMID:18405358
- tef (teflon): tef<Z5864> PMID:16816414
- feo (fascetto): feo<unspecified> PMID:15341744
- CG42699 (uncharacterized protein): Cep162<1> PMID:38442096
- Mer (Merlin): Mer<3> PMID:18186933
- Strip (Striatin interacting protein): Strip<jam> (third instar larval stage) PMID:31164352
- Spc25 (Spc25): Spc25<mitch-1> PMID:17895365
- Nup154 (Nucleoporin 154kD): Nup154<tlp1> PMID:9732281; Nup154<tlp2> PMID:9732281
- eya (eyes absent): eya<cli-IIE> (cell non-autonomous, somatic clone) PMID:12781687
- ms(2)3R (male sterile (2) 3R): ms(2)3R<1> PMID:4622314
- Dic61B (Dynein intermediate chain at 61B): Dic61B<c05439> PMID:22145020; Dic61B<f07138> PMID:22145020; Dic61B<ms21> PMID:22145020
- l(1)8 (lethal (1) 8): l(1)8<1> PMID:97511
- asp (abnormal spindle): asp<1> PMID:11352927; asp<DD4> PMID:11870210; asp<1> PMID:11870210
- Rbp4 (RNA-binding protein 4): Rbp4<LL06910> PMID:37882771
- polo (polo): polo<1> PMID:9813088
- ana3 (anastral spindle 3): ana3<SH0558> PMID:19948479
- f7 (f7): f7<1> PMID:9267182
- f4 (f4): f4<1> PMID:9267182
- ATPsynbetaL (ATP synthase, beta subunit-like): ATPsynβL<e01800> PMID:30006572
- scu (scully): scu<3127> PMID:9585418; scu<4058> PMID:9585418; scu<174> PMID:9585418; 1 more
- l(1)63 (lethal (1) 63): l(1)63<1> PMID:97511
- Ubi-p63E (Ubiquitin-63E): Ubi-p63E<12c> (cell autonomous, somatic clone) PMID:23884444; Ubi-p63E<unspecified> PMID:23884444
- eIF4G2 (eukaryotic translation initiation factor 4G2): eIF4G2<Z3-3283> (somatic clone) PMID:17611222; eIF4G2<Z3-3283> PMID:17611222
- Cep290 (Centrosomal protein 290kDa): Cep290<ΔC> PMID:33370260; Cep290<1> PMID:33370260
- Phf7 (PHD finger protein 7): Phf7<ΔN2> (germline clone) PMID:22595675
- ana2 (anastral spindle 2): ana2<Ubi.N.GFP> PMID:20123993
- Sas-6 (Spindle assembly abnormal 6): Sas-6<c02901> PMID:19293139
- can (cannonball): can<6> PMID:8620860; can<1> PMID:8620860; can<2> PMID:8620860; 8 more
- bond (james bond): bond<Z3437> PMID:18804373
- ifc (infertile crescent): ifc<4> PMID:8244010; ifc<5> PMID:8244010
- gammaTub23C (gamma-Tubulin at 23C): γTub23C<PI> PMID:11719222
- Topors (Topoisomerase I-interacting protein): Topors<f05115> PMID:21900273; Topors<Z1837> PMID:15166148; Topors<Z1837> PMID:21900273; 1 more
- sirio: sirio<1006> PMID:12723704
- mmei-1 (mmei-1): mmei-1<1> PMID:9267182
- Cp110 (Centriolar coiled coil protein 110kDa): Cp110<Δ> PMID:24297749
- Hyls1 (Hyls1 centriolar and ciliogenesis associated): Hyls1<56> PMID:32509774
- spn-E (spindle E): spn-E<1> PMID:11513298
- ms(1)244 (male sterile (1) 244): ms(1)244<1> PMID:413701
- mei-O81 (meiotic from Ostiense 81): mei-O81<1> PMID:5728740
- aly (always early): aly<8> PMID:8620860; aly<4> PMID:8620860; aly<5> PMID:8620860; 4 more
- Raf (Raf oncogene): Raf<11> PMID:11048723; Raf<400B8> PMID:11048723
- AGO1 (Argonaute-1): AGO1<04845> (spermatogenesis) PMID:25908854; AGO1<k08121> (spermatogenesis) PMID:25908854
- Cdk1 (Cyclin-dependent kinase 1): Cdk1<Y15F.βTub85D.GFP> PMID:27170181
- mei-S8 (meiotic from via Salaria 8): mei-S8<1> PMID:5728740
- unc (uncoordinated): unc<unspecified> PMID:15226257
- Fmr1 (Fragile X messenger ribonucleoprotein 1): Fmr1<Δ50M> (spermatogenesis) PMID:25908854; Fmr1<Δ113M> (spermatogenesis) PMID:25908854
- Zw10 (Zeste-white 10): Zw10<16> PMID:11146661
- Lis-1 (Lissencephaly-1): Lis-1<k11702> PMID:22764052
- fws (four way stop): fws<Z0161> PMID:12529436
- Ste12DOR (Stellate 12D orphon): Ste<1> PMID:6430748
- asl (asterless): asl<1> PMID:9700163; asl<2> PMID:9700163; asl<unspecified> PMID:9700163; 1 more
- sti (sticky): sti<1> PMID:15371536
- mia (meiosis I arrest): mia<1> PMID:8620860
- Mks1 (Meckel syndrome, type 1): Mks1<Δ1> (adult stage) PMID:27577095
- DZIP1 (DZIP1): DZIP1<1> PMID:31821146; DZIP1<ΔC> PMID:33370260
- cnn (centrosomin): cnn<mfs1> PMID:9548723; cnn<mfs2> PMID:9548723; cnn<Ubi.cWa> PMID:38233576; 1 more
- mtsh (mitoshell): mtsh<Z2-3484> PMID:20491580; mtsh<Z2-2620> PMID:20491580
- kl-2 (male fertility factor kl2): kl-2<E6> PMID:6430748
- rod (rough deal): rod<1100> PMID:11146661
- dow (downy): dow<1> PMID:4205818
- f36 (f36): f36<1> PMID:9267182
- ms(1)401 (male sterile (1) 401): ms(1)401<1> PMID:407115
- cid (centromere identifier): cid<Δ118.EGFP> PMID:30006572; cid<EGFP> PMID:30006572
- tra2 (transformer 2): tra2<B> (ectopic) PMID:11861560
- His2Av (Histone H2A variant): His2Av<810> (somatic clone) PMID:24244183
- vas (vasa): vas<AS> PMID:15090597
- Poc1 (Proteome of centrioles 1): Poc1<c06059> PMID:19293139; Poc1<k245> PMID:19293139
- Cby (Chibby): Cby<c.121delC> PMID:38442096
- tous (testes of unusual size): tous<MB01614> PMID:34822845
- bam (bag of marbles): bam<ΔPEST> PMID:20018708; bam<Δ86> PMID:20362539
- asun (asunder): asun<f02815> PMID:22764052
- Trf (TBP-related factor): Trf<s10>; Trf<s11>

Further genes annotated to more specific terms (33):
- dolly-1
- ms(3)Z2203
- Arf6 (ADP ribosylation factor 6)
- Klp10A (Kinesin-like protein at 10A)
- Cap-D3 (Chromosome associated protein D3)
- Klp61F (Kinesin-like protein at 61F)
- ms(3)Z3741
- tra (transformer)
- dbf (doublefault)
- lup-3 (loop unfolding protein 3)
- Cep135 (Centrosomal protein 135kDa)
- ms(2)Fra-39
- topi (matotopetli)
- ms(2)Fra-1
- ms(3)Z5802
- tsr (twinstar)
- ms(2)Fra-4
- Bug22 (Basal body up regulated gene 22)
- Cep97 (Centrosomal protein 97kDa)
- Rae1 (Rae1)
- dolly-2 (double loops of the Y 2)
- Dhc64C (Dynein heavy chain 64C)
- lup-1 (loop unfolding protein-1)
- ms(3)Z3-5231
- Plp (Pericentrin-like protein)
- lup-2 (loop unfolding protein-2)
- how (held out wings)
- Rcd4 (Reduction in Cnn dots 4)
- Nop60B (Nucleolar protein at 60B)
- ms(2)Fra-15
- ms(3)Z1190
- ms(2)Fra-38
- ctp (cut up)

Phenotype: spermatocyte
Male germline cell that is part of the 16-cell spermatocyte cyst. It expresses twine, which regulates the meiotic cycle (Witt et al., 2019).
Identifier: FBbt:00004936
Parent terms: is a male germline cell; part of spermatocyte cyst
Child terms with annotated genes: spermatocyte fusome (8); Y chromosome loop (18); secondary spermatocyte (3); primary spermatocyte (13)
